Organism: Homo sapiens
Source: Harmonizome dataset GO Biological Process Annotations 2025
Set type: biological process
Association: gene-biological process associations from curated gene annotations
Measurement: association by literature curation

Genes (13):
KAT7, MCM7, MCM4, MCM6, CDT1, GMNC, GMNN, MCM3, MCM5, MCIDAS, TICRR, ARTN, WRNIP1

Gene list: regulation of DNA-templated DNA replication initiation
Link: http://amigo.geneontology.org/amigo/term/GO:0030174
